GO0006950 response to stress
Mus musculus, miEAA, miRWalk GO mature

microRNAs (43):
mmu-miR-34b-5p, mmu-miR-19b-3p, mmu-miR-7b-5p, mmu-miR-200c-3p, mmu-miR-200b-3p, mmu-miR-541-5p, mmu-miR-425-5p, mmu-let-7b-5p, mmu-miR-18a-5p, mmu-miR-362-5p, mmu-miR-324-3p, mmu-mir-132, mmu-miR-17-5p, mmu-miR-124-3p, mmu-miR-375-3p, mmu-miR-125b-5p, mmu-miR-15a-5p, mmu-miR-1a-3p, mmu-miR-92a-3p, mmu-miR-106b-5p, mmu-miR-24-3p, mmu-miR-758-3p, mmu-miR-149-5p, mmu-miR-30e-5p, mmu-miR-494-3p,
mmu-miR-30d-5p, mmu-miR-181a-5p, mmu-miR-29a-3p, mmu-miR-181b-5p, mmu-miR-136-5p, mmu-miR-155-5p, mmu-miR-320-3p, mmu-miR-190a-5p, mmu-miR-26a-5p, mmu-miR-301b-3p, mmu-miR-141-3p, mmu-miR-340-5p, mmu-miR-2861, mmu-miR-9-5p, mmu-miR-223-3p, mmu-miR-297a-5p, mmu-miR-20a-5p, mmu-miR-132-3p
